Organism: Mus musculus
Source: Gene Ontology annotations
Aspect: biological process
Evidence codes: IEA electronic annotation; IMP mutant phenotype; ISO sequence orthology; ISS sequence or structural similarity

Genes annotated directly (5):
- Chrd (chordin): involved in, IMP (part of embryonic heart tube development) PMID:17685487
- Lrp6 (low density lipoprotein receptor-related protein 6): involved in, ISO
- Nolc1 (nucleolar and coiled-body phosphoprotein 1): involved in, ISS; ISO
- Polr1b (polymerase (RNA) I polypeptide B): involved in, ISS
- Tcof1 (treacle ribosome biogenesis factor 1): involved in, ISS; ISO

Genes annotated directly: involved in, ISS; IEA; ISO (4):
Kbtbd8, Klhl12, Pdcd6, Pef1

Further genes annotated to more specific terms (5):
Gsc, Sfrp1, Ednra, Edn1, Sox9

GO term: neural crest formation
The formation of the specialized region of ectoderm between the neural ectoderm (neural plate) and non-neural ectoderm. The neural crest gives rise to the neural crest cells that migrate away from this region as neural tube formation proceeds.
Identifier: GO:0014029
Parent terms: is a epithelial to mesenchymal transition; is a anatomical structure formation involved in morphogenesis; part of chordate embryonic development
Child terms with annotated genes: neural crest cell fate commitment (5)
